Embryonal Neoplasm
Homo sapiens, DisGeNET, curated associations

UMLS: C0027654
Class: Neoplastic Process

Associated genes (15):
- POU5F1 (POU class 5 homeobox 1): score 0.33; CTD; 1 papers
- BUB1B (BUB1 mitotic checkpoint serine/threonine kinase B): score 0.30; CTD; 1 papers
- CD9 (CD9 molecule): score 0.30; CTD; 1 papers
- DMRT1 (doublesex and mab-3 related transcription factor 1): score 0.30; CTD; 1 papers
- PHC1 (polyhomeotic homolog 1): score 0.30; CTD; 1 papers
- ERCC1 (ERCC excision repair 1, endonuclease non-catalytic subunit): score 0.30; CTD; 1 papers
- ERCC4 (ERCC excision repair 4, endonuclease catalytic subunit): score 0.30; CTD; 1 papers
- KITLG (KIT ligand): score 0.30; CTD; 2 papers
- SCNN1A (sodium channel epithelial 1 subunit alpha): score 0.30; CTD; 1 papers
- SLC2A3 (solute carrier family 2 member 3): score 0.30; CTD; 1 papers
- TRIP13 (thyroid hormone receptor interactor 13): score 0.30; CTD; 1 papers
- GDF3 (growth differentiation factor 3): score 0.30; CTD; 1 papers
- ATF7IP (activating transcription factor 7 interacting protein): score 0.30; CTD; 1 papers
- NANOG (Nanog homeobox): score 0.30; CTD; 1 papers
- DPPA3 (developmental pluripotency associated 3): score 0.30; CTD; 1 papers
